Organism: Mus musculus
Source: miEAA, GO Annotations indirect mature

microRNAs (134):
- mmu-miR-466m-5p
- mmu-miR-200a-3p
- mmu-miR-5135
- mmu-miR-5101
- mmu-miR-7a-1-3p
- mmu-miR-146b-5p
- mmu-miR-149-5p
- mmu-miR-302d-3p
- mmu-miR-590-3p
- mmu-miR-3110-5p
- mmu-miR-3085-3p
- mmu-miR-3470a
- mmu-miR-466e-5p
- mmu-miR-223-3p
- mmu-miR-466e-3p
- mmu-miR-195a-5p
- mmu-miR-3057-3p
- mmu-miR-466j
- mmu-miR-150-5p
- mmu-miR-93-5p
- mmu-miR-758-3p
- mmu-miR-9-5p
- mmu-miR-17-5p
- mmu-miR-340-5p
- mmu-let-7b-5p
- mmu-miR-466h-5p
- mmu-miR-20b-5p
- mmu-miR-1192
- mmu-miR-362-5p
- mmu-miR-692
- mmu-miR-455-3p
- mmu-miR-301b-3p
- mmu-miR-501-5p
- mmu-miR-466a-5p
- mmu-miR-7a-2-3p
- mmu-miR-466k
- mmu-miR-466l-5p
- mmu-miR-181a-5p
- mmu-miR-291a-3p
- mmu-miR-199a-5p
- mmu-miR-804
- mmu-miR-665-3p
- mmu-miR-466m-3p
- mmu-miR-495-3p
- mmu-miR-883a-3p
- mmu-miR-22-3p
- mmu-miR-20a-5p
- mmu-miR-1195
- mmu-miR-205-5p
- mmu-miR-466n-5p
- mmu-miR-105
- mmu-miR-25-3p
- mmu-miR-21a-3p
- mmu-miR-1912-3p
- mmu-miR-34a-5p
- mmu-miR-466o-3p
- mmu-miR-712-5p
- mmu-miR-188-3p
- mmu-miR-3089-5p
- mmu-miR-24-3p
- mmu-miR-30a-5p
- mmu-miR-883b-3p
- mmu-miR-136-5p
- mmu-miR-532-3p
- mmu-miR-27a-3p
- mmu-miR-294-3p
- mmu-miR-302b-3p
- mmu-miR-466c-3p
- mmu-miR-326-3p
- mmu-miR-343
- mmu-miR-7b-5p
- mmu-miR-344e-3p
- mmu-miR-466b-3p
- mmu-miR-204-5p
- mmu-miR-30c-5p
- mmu-miR-106b-5p
- mmu-miR-3473c
- mmu-miR-5125
- mmu-miR-1198-5p
- mmu-miR-466a-3p
- mmu-miR-292a-5p
- mmu-miR-876-5p
- mmu-miR-3065-5p
- mmu-miR-297b-3p
- mmu-miR-466p-3p
- mmu-miR-129-5p
- mmu-miR-302a-3p
- mmu-miR-378b
- mmu-miR-363-5p
- mmu-miR-19b-3p
- mmu-miR-324-3p
- mmu-miR-138-5p
- mmu-miR-669f-3p
- mmu-miR-29b-3p
- mmu-miR-206-3p
- mmu-miR-466d-3p
- mmu-miR-295-3p
- mmu-miR-466i-5p
- mmu-miR-330-5p
- mmu-miR-669m-5p
- mmu-miR-182-5p
- mmu-miR-5127
- mmu-miR-139-5p
- mmu-miR-466p-5p
- mmu-miR-217-5p
- mmu-miR-1894-5p
- mmu-miR-344d-3p
- mmu-miR-687
- mmu-miR-3082-5p
- mmu-miR-3087-3p
- mmu-miR-466g
- mmu-miR-615-5p
- mmu-miR-132-3p
- mmu-miR-759
- mmu-miR-26a-5p
- mmu-miR-541-5p
- mmu-miR-1897-5p
- mmu-miR-15a-5p
- mmu-miR-410-3p
- mmu-miR-290a-5p
- mmu-miR-425-5p
- mmu-miR-1943-5p
- mmu-miR-1187
- mmu-miR-92a-3p
- mmu-miR-184-3p
- mmu-miR-883a-5p
- mmu-miR-1199-5p
- mmu-miR-3106-5p
- mmu-miR-466d-5p
- mmu-miR-3064-5p
- mmu-miR-106a-5p
- mmu-miR-1b-5p
- mmu-miR-511-3p
- mmu-miR-467g

microRNA set: protein destabilization (GO:0031648)
